# effects of PHD1 deficiency on liver

Organism: Homo sapiens
Source: Enrichr library Enrichr Users Contributed Lists 2020
Set type: gene lists contributed by users
Resource: https://maayanlab.cloud/Enrichr

Genes (200):
PRODH2, C4B, ISCA1, WAC, PLPP6, NHP2, FABP2, DAP, RMDN2, PCK1, LGALS3BP, REPS2, MAP2K1, EHHADH, SAA1, DAGLB, RCE1, ARPIN, RNASE4, AKAP8L, FGL1, AGXT, TPD52, CD300LG, THOC7,
SLC16A10, UGT2A2, SNX27, HCK, SLC38A4, GRPEL2, IFIT1, MICAL3, SDS, ERO1B, RPL7L1, JAGN1, TRAPPC6A, CHURC1, RETSAT, ABCD2, TOLLIP, LZTR1, PRCP, ADAP2, IFITM3, UBE2J2, FADS6, PRDX4, GTF2E1,
SREBF1, MBOAT7, FBXO7, IFITM2, SRPK2, LDHB, MSH2, PLPP3, ENTPD5, SLC12A7, PCMTD1, HABP2, HRG, LSM6, SULT1B1, DDAH1, SNX8, ARSA, AOC3, RAB8A, USP40, KRTCAP2, ALG13, DOCK5, TMEM167A,
APOC2, PGP, SLC22A7, FABP5, DUSP12, PAH, HS6ST1, CYTH3, CETN2, IFIT1B, HCCS, DAD1, TDP2, UGT1A9, TLK2, ADD3, PTBP2, UGT1A8, TMEM168, FABP5P3, C9, TMEM120A, HAO1, SLC67A1, PCNA,
ALOX5AP, HMGCR, LPGAT1, APOC4, FABP1, TMEM41A, GAMT, OSBPL11, LGALS1, CARNMT1, C4A, SULT1C2, CD47, UGT1A7, SPSB2, PLXNC1, GMDS, C4B_2, CLU, UQCR10, HSPB8, UAP1L1, SAP130, ASGR2, KIF13A,
BRI3BP, SAA2, LAMTOR1, ADIPOR2, UOX, HPX, UGP2, STT3B, C2, GPI, CRYL1, COG2, INTS5, PFKP, GABPB2, RPS9, MRPL1, HABP4, POLR1B, MVP, PFKL, MIOS, NOS1AP, UBE2G2, MPRIP,
HSPB1, CHPT1, IVNS1ABP, SNX13, ASAH2, PRKD2, RGN, ABCC10, EIF1, MRPL28, PFDN5, PPL, ALDOC, LRRC59, SUGCT, CYP17A1, ST6GAL1, SLC25A45, U2AF1, FXN, NUDT9, ALDH1B1, CGNL1, EPB41L4B, TF,
NEDD4L, MME, DMXL1, CUTC, ACSS3, BLOC1S4, ENPP1, CA8, ITGA6, ISYNA1, PAFAH1B3, DERL1, S100A11, PSPH, TSLIG3B, SRP19, NQO1, CTSC, UGT1A10, CTBS, IDE, HPGD, CD38, STK25, PIGK
